mRNA regulatory element binding translation repressor activity
Gallus gallus, Gene Ontology annotations

Antagonizes the ribosome-mediated translation of mRNA into a polypeptide via direct binding (through a selective and non-covalent interaction) to nucleic acid.

Identifier: GO:0000900
Synonyms: translation repressor activity, mRNA regulatory element binding
Parent terms: is a translation repressor activity
Aspect: molecular function
Evidence codes: IBA biological aspect of ancestor; IEA electronic annotation; TAS traceable author statement

Genes annotated directly (1):
- CELF2 (CUGBP Elav-like family member 2): enables, TAS PMID:15226369

Genes annotated directly: enables, IBA (6):
- CPEB1 (cytoplasmic polyadenylation element binding protein 1)
- CPEB2 (cytoplasmic polyadenylation element binding protein 2)
- CPEB3 (cytoplasmic polyadenylation element binding protein 3)
- CPEB4 (cytoplasmic polyadenylation element binding protein 4)
- GIGYF2 (GRB10 interacting GYF protein 2)
- ZFP36L2 (ZFP36 like 2 zinc finger CCCH-type)

Genes annotated directly: enables, IEA (4):
PAIP2B, PURA, SHMT1, TYMS
